decreased mast cell degranulation
Mus musculus, Mouse Genome Informatics, Mammalian Phenotype annotations of single-gene genotypes

reduction in the exocytosis of secretory granules containing preformed mediators such as histamine, serotonin, and neutral proteases by a mast cell

Identifier: MP:0008765
Synonyms: decreased mast cell granule exocytosis; reduced mast cell degranulation; reduced mast cell granule exocytosis
Parent terms: is a abnormal mast cell degranulation

Genes whose perturbation gives this phenotype (18):
- Adora3 (adenosine A3 receptor): Adora3<tm1(ADORA3)Msth>/Adora3<tm1(ADORA3)Msth> PMID:16157310
- Fcgr3 (Fc receptor, IgG, low affinity III): Fcgr3<tm1Jsv>/Fcgr3<tm1Jsv> PMID:8769481
- Gab2 (growth factor receptor bound protein 2-associated protein 2): Gab2<tm1Hhg>/Gab2<tm1Hhg> PMID:11449275; Gab2<tm3.1Thir>/Gab2<tm3.1Thir> PMID:21653832; Gab2<tm4.1Thir>/Gab2<tm4.1Thir> PMID:21653832
- Kit (Kit proto-oncogene receptor tyrosine kinase): Kit<W-sh>/Kit<W-sh> PMID:20004959
- Milr1 (mast cell immunoglobulin like receptor 1): Milr1<tm1Shib>/Milr1<tm1Shib> PMID:20526344
- Mir142 (microRNA 142): Mir142<tm1Teyo>/Mir142<tm1Teyo> PMID:24361879
- Mrgprb2 (MAS-related GPR, member B2): Mrgprb2<em1Xzd>/Mrgprb2<em1Xzd> PMID:25517090
- Ndst2 (N-deacetylase/N-sulfotransferase (heparan glucosaminyl) 2): Ndst2<tm1Rls>/Ndst2<tm1Rls> PMID:10466726; Ndst2<tm1Lkj>/Ndst2<tm1Lkj> PMID:10466727
- Pak1 (p21 (RAC1) activated kinase 1): Pak1<tm1Cher>/Pak1<tm1Cher> PMID:19124833
- Pla2g3 (phospholipase A2, group III): Pla2g3<tm1Murm>/Pla2g3<tm1Murm> PMID:23624557
- Ptgdr (prostaglandin D receptor): Ptgdr<tm1Sna>/Ptgdr<tm1Sna> PMID:23624557
- Ptgds (prostaglandin D2 synthase (brain)): Ptgds<tm1Ohy>/Ptgds<tm1Ohy> PMID:23624557
- Ptprc (protein tyrosine phosphatase receptor type C): Ptprc<tm1Mak>/Ptprc<tm1Mak> PMID:8046327
- Rhoh (ras homolog family member H): Rhoh<tm1Hasu>/Rhoh<tm1Hasu> PMID:19124738
- Stim1 (stromal interaction molecule 1): Stim1<tm1.1Kuro>/Stim1<tm1.1Kuro> PMID:18059272
- Stxbp2 (syntaxin binding protein 2): Stxbp2<tm1Bdic>/Stxbp2<+> PMID:22694344
- Trib3 (tribbles pseudokinase 3): Trib3<tm1Tord>/Trib3<tm1Tord> PMID:23261831
- Vamp8 (vesicle-associated membrane protein 8): Vamp8<tm1Hong>/Vamp8<tm1Hong> PMID:18203950
